Factor: MITF (melanocyte inducing transcription factor) (part 2 of 8)
Species: Homo sapiens
Database: GTRD 20.06
Method: at least one ChIP-seq meta-cluster of the factor in the promoter, -1000 to +100 bp from the transcription start site

Bound genes, continued:
STEAP2-AS1, ENSG00000263312, ZBTB14, COX14, ACOX1, S100A13, ZNF587B, ENSG00000282975, ADCK5, H2AZ1, PPDPF, ENSG00000258636, AP000350.6, FBXO28, ZDHHC21, CLPP, RNU6-607P, TMEM170B, ZNF783, AL645939.4, FGFR4, AKAP5, COL12A1, AC017053.1, TMEM120B,
SMAD3, TIMM9, ENSG00000269110, MVB12A, BCAR1, C4orf46, SLCO4A1-AS1, ENSG00000248161, ENSG00000204872, ENSG00000229358, TM7SF3, ENSG00000236658, MIR137HG, SLC12A5-AS1, TRIP4, CEACAM7, RNU6-1072P, AC108134.2, CEBPB, MAP3K5, XRCC3, ENSG00000227215, ENSG00000258507, ZRANB2-DT, AP002383.2,
TIMM17B, AC051619.8, RABL2B, EIF3J-DT, AC022148.1, SUSD4, DCDC1, ERP29, PRMT2IP, HTR7P1, ERLEC1, NME3, FAM162B, AGK-DT, AC004471.1, GSG1L, PIK3CD, MCM10, AL137060.3, LHFPL2, ENSG00000263958, IL21R, AC087588.2, CSF3, AC020910.5,
WASHC2FP, DCTN4, TGM4, SMIM7, ENSG00000234436, STKLD1, ARHGEF2, TMCO4, EHF, ENSG00000229086, INMT, IFT43, ENSG00000242797, ENSG00000267980, POLR2I, AL356652.1, BCORL1, MIR6089, RPS19BP1, SH2D4A, ENSG00000260338, SLC22A11, AC008622.2, CHST11, ENSG00000224751,
ZNF385B, ENSG00000261080, SERF2, RLF, RFXANK, DACT3, IPMK, AC003986.2, ALAS1, SHKBP1, PRR5-ARHGAP8, TMEM268, HELZ2, KIAA1586, AL096701.3, CLDN22, FGFBP2, SIPA1L3, GPR180, ERN2, ST6GAL2, ZBP1, HTR3C, PACS2, ENSG00000225442,
ENSG00000272969, COL20A1, GPRC5C, ENSG00000279752, ENSG00000250646, RBM47, APOL1, AKAP7, COL18A1-AS2, ENSG00000223797, ENSG00000250316, MVB12B, RCVRN, SLC37A3, CNGA3, TANC1, LINC01152, SLC71A2, ELOVL2-AS1, USP37, DHX30, ENSG00000251292, ITGB5, CFAP210, OSBPL8,
C6orf163, AKAP9, AC105390.1, SGCA, ATP10A-DT, WDR33, WDR43, KAT6B, ENSG00000273998, SFSWAP, FEN1, FERMT1, HSD17B1-AS1, LOC100996660, PICALM, GARIN5A, SARAF, TRBV5-3, EIF2AK2, AC005912.2, PTK2B, CDC42SE2, AL121985.1, SIGLEC14, FBXO10,
GLIPR1L2, RAB4B, RHOXF1P2, TBC1D32, AC006449.6, MIR377, USP5, FRMD4B, ENSG00000233058, ENSG00000257921, LOC105370047, SNORD59A, ENSG00000230124, AC145207.2, LCORL, CNBD2, MPI, STYX, NLRX1, ZNF229, PI16, IRF2BP1, LINC00837, ARFIP2, HCCS,
NT5E, BLMH, SEPTIN8, POGZ, SMO, PRB2, ENSG00000234928, ATP1A4, SEMA3D, ENSG00000184220, KLHL32, BAG2, GNLY, RANBP10, PHPT1, HDGF, KCTD15, RNU5A-1, PRKACB, CPED1, KRT16P6, EIF4EBP3, ZKSCAN1, CIAO3, SPRYD4,
ENSG00000230271, RNA5SP158, PIEZO2, ANK1, SLC29A4, IGHV1-3, ZBTB4, LINC02882, CDK7, LINC00620, GUCA1A, BTBD1, TBL1XR1, PXMP4, ARL5B, THAP9, MORF4L1, SERPINA11, MINCR, RARRES1, TRAF3IP2, ADRM1, ENSG00000225447, ENSG00000280205, AC018553.2,
ZNF529-AS1, ENSG00000234076, AC026316.2, GCAT, TMC8, ENSG00000280257, ZNF175, SNHG10, AC079766.1, ABITRAM, RARG, LOC122526780, F2RL3, ENSG00000262420, ATP6V0E2-AS1, CAPS2, RPL23AP79, USP19, ENSG00000261395, PUS10, CATSPER1, ACADSB, GAS2, AC111149.1, PRICKLE3,
MAP3K10, IGFBP7-AS1, BID, CDC73, ENSG00000237799, KLHL42, TDRD10, FAM186A, RNF32, CNNM3, TRAP1, RN7SKP49, COMMD4, CCER1, ZNF22-AS1, SPCS1, SCN1A, LOC101928450, GOLGA4-AS1, DESI2, GPC1-AS1, PARM1, LOC105370941, NGFR, ENSG00000218073,
ATXN3, ENSG00000236246, RPL9P24, ENSG00000280734, DPF1, MRPS25, KIF22, TMEM175, CEP112, SNX27, ENSG00000260101, VTRNA3-1P, LOC100128079, SUMO1, LOC284788, RNA5SP185, AC010336.1, ALKBH3-AS1, LTO1, NDFIP2-AS1, INO80C, FZD7, BLVRA, CFAP300, AC091180.3,
TCAIM, LOC100130714, AL031767.1, RABGGTA, ZNF445, CAV2, PTP4A1, MSN, PVT1, CCNT1, ENSG00000274316, POFUT4, AC110769.2, RN7SL525P, KBTBD2, ZMIZ1-AS1, MTO1, SAAL1, P3R3URF, GRIK1-AS3, NORAD, TAMALIN, RAMP1, ENSG00000229249, GNPTG,
MUC4, ENSG00000272259, FOLH1, ARHGAP29, ADGRB1, SORT1, AL357033.1, SMG1P5, ZNF397, TXNL1, ENSG00000237166, ZAN, DOK7, TENT2, DAPK3, MTIF3, AC104794.3, ARHGAP33, BICRA, ENSG00000237797, RNU7-193P, LSM8, ZBED3-AS1, DRC4, MFRP,
MMP11, ANGPTL6, ENSG00000166848, FSTL4, AHI1-DT, TPCN1, ENSG00000235370, RNU6-263P, AC007731.3, FHL1P1, AC114489.1, PSMD8P1, H2AC20, PKD2L2, AL117379.1, AC069185.1, GATA6, MX1, METTL18, SLC43A3, SNRPGP19, AC008897.2, WASHC5, NR5A1, SMC3,
C19orf12, ZNF333, SPTBN4, LDOC1, EBAG9, FGL1, HTT, KPNA3, SNORA70I, ARHGEF38, MRFAP1L1, AL139288.1, NDUFAF1, ENSG00000255513, F2RL1, KARS1, CEP41, ENSG00000249679, NELFCD, MRGPRF, PRRC2A, RGMB-AS1, ENSG00000228015, UCHL5, RPS15P9,
IFT46, ENSG00000247735, TPST1, LOC101927572, DDX42, SEL1L, CDCA4P1, PDCD2, AC004975.2, SLC38A2, KCNAB1, NLRC5, PTPN23-DT, LOC100289230, SCPEP1, MYC, PIMREG, NAMPT, PTRHD1, AC022167.2, DNAJC18, ENSG00000261575, C5orf46, ENSG00000258256, LYRM2,
ENSG00000270578, ENSG00000277460, ARMS2, CTDSPL2, METTL9, PSMA1, ACBD5, GNAT2, ZNF785, AC002456.1, ZNF316, LONP2, ENSG00000175170, ENSG00000272269, LINC02511, ENSG00000227243, MIR199B, ICE2, GTPBP4, GPD1L, TBX6, ETS1, TNFRSF25, AC142472.1, EFNA2,
NME8, LINC01144, MAST4, AGRN, JUP, ZNF787, POMT2, ENSG00000254080, RPS12, FANCM, SPNS2, AC127002.2, RBBP4, FAM120B, ENSG00000232503, ENSG00000280893, CSGALNACT2-DT, TM4SF4, MRPL37, ENSG00000275372, PTGFRN, COMMD10, EEPD1, DMD, CTNNA1,
POPDC3, UNC5C, MT-TI, SUPT20H, ENSG00000271918, FAM241B, EOLA1, ENSG00000273812, KIDINS220, MIR3667HG, CPLX1, PTGR2, RPL41, ENSG00000272617, HACL1, ZNF24, ENSG00000269763, ENSG00000272562, ENSG00000201581, RTF2, WNK4, NQO2-AS1, LINC01117, MRPL44, ENSG00000261595,
MMUT, LINC02310, SYPL1, ST7L, SLC25A24, AL513314.1, TDP1, AC010997.2, MIR31HG, ATOX1, ENSG00000275386, HID1-AS1, DDRGK1, PRMT5-DT, CATSPER4, TIGD7, ENSG00000258186, ZSCAN5A, PDE8B, CTR9, SMG1P1, PIGZ, SLF1, TTBK2, SRSF4,
RHOG, AC108136.1, ENSG00000206144, TET2, EIF2AK1, AC009407.1, TMEM9B, RNA5SP34, RRP8, AC005696.1, SMCR2, KDM4A, C6orf58, ARGLU1, AC005391.1, MIR106AHG, H1-9P, ZNF777, SORBS3, DNAJC3-DT, ENSG00000252211, DZIP1, NDUFA11, SPATA13, POLE2,
AC100871.2, HJV, AL353613.1, ENSG00000270562, AL663074.1, KIF14, ENSG00000249673, OBI1, NOD2, GCFC2, MAP4K2, FOXL1, ENSG00000276675, ANKRD29, YY1AP1, DIABLO, COP1, LINC00304, GSS, CLTA, LOC100422399, LOC105369167, ENSG00000281523, REXO2, LYRM9,
MIR5685, RHBDF1, SLC35D4, FAM222A, UBE2D2, BCL10, FOXM1, OSMR, ENSG00000272459, FALEC, RNU1-44P, EFNB2, LFNG, AC068205.1, KRT19P1, ENSG00000279901, SMAD5, LOC100533997, MIR99AHG, ENSG00000237836, ENSG00000267905, GSTO1, LINC00592, CCDC183, ADH1C,
NR3C1, ZNF251, ITGA2, FANCE, ENSG00000260093, BRMS1L, RAP2A, GMIP, RPS10-NUDT3, PAEPP1, PLA1A, PITX3, NFASC, RPUSD1, DHX36, ENSG00000242953, SPINT2, RPL35, ACER2, C1orf52, IRAK1BP1, AP000781.1, ENSG00000261130, ALG8, Z95114.4,
SHLD3, DHX33, MIR6745, MLLT6, R3HDM1, LSG1, ENSG00000236269, LRP1-AS, LOC124904546, KIAA1143, ACTL7A, ATE1, ZNF512, LINC02984, SNORA3A, DNAJB11, TPH2, WWC1, WDR83, AC005537.1, GJB1, YTHDC1, FBXO33, AL596247.1, ZC3H12D,
ENSG00000213253, PDE6B, SMU1, TMEM192, ENSG00000228776, MBL2, WDR91, HNRNPH2, PSMA3, ENSG00000111671, AL138895.1, ENSG00000254497, SORBS1, MTOR, UBE2H, AC004817.2, ZNF107, COG3, LOC101926907, GRK4, TRIM5, CHEK2, MIR4492, ENSG00000260219, TSR1,
MTATP6P8, SLC25A3, AC016027.3, RPS8P4, RN7SL738P, HELT, ENSG00000258653, PRDM1, PRMT2, ENSG00000258384, RNU7-124P, ITM2C, ENSG00000265794, B4GALT4, C4orf36, ECSIT, AC027117.1, ENSG00000270896, ACADS, IL20, NTSR1, PRSS29P, PPP2R1A, DLGAP1-AS6, C16orf46-AS1,
LINC01022, RPF1, NAA10, TMEM62, LRRC47, ZNF547, IRX3, ACOT6, IRF2BPL, AC139887.1, LRRC42, VOPP1, ANXA2R, PKIA, KRAS, AGFG1, ERVK3-1, PPCS, MME, TSC2, OBSCN-AS1, AC007637.1, NCOA7, PET100, ENSG00000267559,
ENSG00000243423, CCDC22, ENSG00000159216, TGDS, AP000879.2, ENSG00000233396, CLCN4, MIRLET7A2, STXBP5-AS1, PPP1R26-AS1, B3GAT1, ENSG00000255427, CCDC175, FLT4, LINC00877, NOP10, ENSG00000259474, SENP2, TCTN3, AL365181.1, MGAT3, ENSG00000271537, FRMD6-AS1, PRDX2, GLTC1,
ZNF674, PDIK1L, RN7SL160P, MKS1, S100A1, ZDBF2, H2AZ2-DT, EFCAB10, ZNF551, NOXA1, COPB2, COPS7A, MOB4, AC104365.2, CALHM6, ARID1B, ATAD2B, EMC6, DYNC2LI1, AGPAT1, ENDOG, TXLNA, DBNDD1, AL157938.2, ENSG00000280198,
CDC42BPG, NRP2, NDC1, SIAH2, PAIP2B, FAM24B, MYEOV, SLAMF9, AC010261.1, ENSG00000237601, FRA10AC1, WDR54, TSPAN12, GALE, AC004854.2, MIR4281, ENSG00000283141, LAMTOR5, SBNO1-AS1, AP001267.1, HTATSF1, CCDC66, GABPB2, MAT2B, AL049833.2,
PRPS1, CACNG6, TREX2, ENSG00000253102, MIR544B, ENSG00000268790, VEGFA, NDFIP1, MARVELD1, WDCP, ENSG00000272916, AC026471.5, AC105046.1, LINC02289, DTD1, TMEM230, PLP1, LOC105370906, LOC102546299, FUT8, MAP3K2, TTC23, ENSG00000283528, PGF, DHRS4L2,
ENSG00000250522, LIX1L, AC018695.4, MTERF4, RNF187, SSR1P2, TSPO2, TOR1AIP1, GLRB, RN7SL586P, AL590093.1, RIMKLB, ENSG00000278592, SLC17A7, ATP5F1D, CYP11A1, AC079834.2, CACNA1I, ENSG00000280280, ZNF717, SYT11, ZNF443, ENSG00000229947, QRSL1, PYCARD-AS1,
ATF7, ENSG00000247199, AL158211.3, RPS26, ENSG00000283189, DAP, LOC105378289, AKAP2, DYSF, SMCR8, TMEM161B, HEY1, RPL7, ARNT2, LINC01558, CNKSR3, VANGL2, RAB11B, MAP3K9, MEPCE, MAN1C1, POU3F2, ZNF552, TNFRSF13C, ENSG00000246596,
HIGD2AP1, MIR200CHG, ENSG00000251298, FBXL20, NMNAT2, ANO3, C15orf40, AC009065.1, OPN5, ENSG00000246448, TDRKH-AS1, CELF6, FOXD4L5, KCNG1, CHM, LRP2BP, LINC00557, MEG3, RXRA, AL391497.1, CENPX, DENND1B, TMEM69, WFDC10A, AC082651.4,
ENSG00000237980, CACNA1H, DNASE1L3, H2AC16, TSPAN33, ENSG00000274167, CELF5, STAT6, NUPR1, XPO6, TAF11, ENSG00000224155, OXSR1, TRIM41, ZBTB47, SNRPFP4, RABGAP1L, COMMD7, UGCG, GRHL3, TMEM132A, AC011753.2, DALRD3, FKBP9P1, AF111169.2,
DOP1B, RUNDC3A, PSMD6, MYADM, LGALS3BP, FXR2, LOC100287808, SH3KBP1, RLIM, ENSG00000233951, ENSG00000251680, KRT18P44, MFHAS1, LINC01448, JCADP1, ZIK1, SCN5A, ENSG00000224358, SOS1, AL356740.1, AC134312.6, TXNDC11, SPECC1-DT, CELSR2, SPHK1,
TMEM109, TBPL1, SORCS1, ZNF233, AC078905.1, TCF12, MRPL47, TRBV11-2, ENSG00000232713, RNU6-28P, HEATR5B, EVI2A, ALG6, CFAP36, PATE2, RNU6-972P, TFF3, ADGRG3, AL049870.3, OTOP1P1, MARCHF6-DT, SNORD83B, PBXIP1, ZNF141, AARSD1,
PPP4R4, ZBTB41, EP400P1, C20orf144, RAD51, XKR4, ISYNA1, SLC26A6, SNORD26, FUNDC2, APLF, PGM2, NDUFS8, HMGN1P12, ENSG00000228407, PSMC1P10, ENSG00000260493, SLC34A1, ENSG00000274748, NUDT10, RBM39, ENSG00000176124, CAT, SLC35B2, CEP164,
UBA5, LOC389199, HRC, ANKRD18B, COPB1, SLC7A7, STPG1, RHOJ, AKAP19, ABCC11, ACADL, RECQL, CD300LG, GTF2A1, LOC93429, ENSG00000283515, RBPJL, FMNL2, ZNF833P, ENSG00000187534, LINC01569, ARAP2, LINC02199, ENSG00000271857, RASGRF1,
HOMEZ, RAB1B, MUC5B, LOC101928596, DCK, AL353615.1, ENTR1, AC106037.3, DDX31, TIMM22, C10orf88B, BISPR, ENSG00000249846, AC018552.3, ENSG00000259738, POLR1F, CFAP157, FAM169BP, FZD9, BMPER, ENSG00000280168, FAM187A, B3GNT5, ALKBH2, ENSG00000255568,
RPA1, HAGLR, THAP1, LOC100420775, BPIFB1, LINC02735, NRTN, ILDR1, MSC-AS1, BCL2L13, IQSEC3-AS3, GPBAR1, AC100778.3, AC012574.1, LOC100131041, LBHD1, NRAV, CDHR2, BLVRB, ENSG00000260033, SLC25A4, HGS, LOC100421257, HOXB2, ENSG00000271138,
VPS72, RAB17, DR1, BMPR1A, CGAS, SFTA1P, ENSG00000265982, FERMT2, ENSG00000224887, GJB3, LINC02902, ENSG00000225385, KRT8, FBXO17, ZNF765, MRPL13, SNORD33, LOC100533669, TMEM138, MIR4322, MOCS1, CDIP1, GRB10, LINC01132, CAAP1,
LOC105374428, TMEM260, LINC02846, ENTPD1, ENSG00000213590, C16orf46, LINC00479, AL031714.1, KAT7, SPRING1, NDUFAF5, ZRANB3, THBS3, MPST, GON4L, LINC01690, CDC42SE1, SHE, RN7SL50P, SLC25A18, RPL7AP82, MIR4458HG, L1CAM, ZNF365, AC005736.2,
ATN1, AC135012.1, NDUFB6, IL6, ENSG00000259130, SYT7, CEP162, LINC02652, LINC01833, SPACA9, CCM2, PDP1, TCTN1, TMEM63A, AC243967.3, HAUS7, AC006460.1, ATXN2-AS, ABCB10, KIF21A, NPY2R, RHCG, NRIP1, RBM23, SLC38A10,
SDF2, AFAP1, RSL24D1, CACNA1A, DACH2, LIF-AS2, LSMEM1, TSNARE1, SIRT6, MCM9, SGSM3, ART5, AC087280.2, ENSG00000229596, ZNFX1, SNHG8, ENSG00000271380, ENSG00000181355, LOC100131496, ENSG00000219992, COL19A1, NOC3L, MIR3131, CBLL1, AC015660.2,
ABHD17A, ENSG00000248092, YRDC, PLCB1-IT1, EIF2S3, SYNCRIP, AC010320.3, SLC6A6, QPRT, EPHB6, FICD, LRRC7, ENSG00000261779, TIGD5, ZNF280B, ESRP1, ENSG00000232046, CDV3, CROCC2, SIGMAR1, SLC8A2, STK11IP, LINC01721, GARNL3, KLHDC9,
NUDT9, ZNF208, NLRP6, PGAP1, FKBP3, CWC15, LINC02075, NEK2-DT, AC009303.3, LINC02945, NPM1P39, PLA2G4E-AS1, CCNP, PLEKHA2, NCOA3, BNIPL, UBQLN1-AS1, ENSG00000111780, AC009102.1, PLA2G4C, SPATA41, ENSG00000268564, EFCAB12, RPL36AP48, RNU6-1126P,
ENSG00000283299, CNTNAP4, WDR37, STX3, PRLH, DRC5, COX11, POLR3A, DLGAP4, TRAPPC13, HCLS1, ACVR2B-AS1, GPR146, ARMC10, MIR3925, ENSG00000264488, USP15, RBMS2, RN7SKP213, GALNT7-DT, H3-3B, FAM86HP, CDC20B, SCUBE3, ENSG00000228274,
PRORP, LINC00609, SYCE2, UROD, CCR5AS, BCRP2, ZNF295-AS1, AL049840.5, C9orf72, TEDC2-AS1, SYTL2, RAB43, GFOD2, WFDC1, RPA2, EIF3M, PTTG1IP, GTF2IRD2P1, SLC25A40, CCDC142, HYAL3, IGFBP3, AL162258.2, CAPRIN1, TRAF1,
FARSB, RPL21P42, TTPA, ENSG00000226801, CMPK2, KAT14, MCOLN1, ENSG00000234663, ACAP3, DYNC1LI1, UBN1, GLMN, PAGE4, ENSG00000183514, ZNF354A, OTUD7B, ENSG00000258620, TKFC, KCNS2, ENSG00000279407, PMS2, GPI, LOC105370777, TRIM6-TRIM34, HSF4,
YY1, AMOTL2, NUFIP2, RNU6-796P, LPGAT1-AS1, VWA8, TBC1D4, ZCCHC2, HCP5, ENSG00000279137, FKBP4, ENSG00000229498, NBPF26, ENSG00000272762, LACTB2-AS1, SIN3A, VPS33B, PJA1, EXD1, ATXN7L1, AC092059.1, GNRHR2, MARCHF10-AS1, NRAD1, LINC00954,
NCMAP, TSTD3, ZFP69B, EMC2, YPEL5, NDUFA10, RNU6-952P, LINC02611, AGPAT5, TMEM139, AC006116.9, PCNX4-DT, MTFR1L, RNU6-7, CCR10, LOC102467226, MIR6078, ATXN7, NRSN2, ENSG00000282728, PSG8, AC004448.1, SKP2, CEACAM5, DTYMK,
SCAF1, ENSG00000245694, PDXK, DCTN1, BBS12, DISP1, TNFRSF10B-AS1, NGEF, ENSG00000258311, TIMCC, AC087623.1, OPHN1, CALHM5, TIMP3, AC018761.3, PRRG1, HCCS-DT, FMNL3, TNS4, ARHGEF17-AS1, DIPK2A, AL513211.1, ENSG00000182912, MAGI2, TPSG1,
LACTB, PRKAG2-AS2, HS3ST2, RPLP1P9, ENSG00000187988, ORC4, SNAP47, BCDIN3D, SLC7A10, LOC101928965, SNORA9, HNRNPL, AP3B1, HIC1, MIR378D2HG, RAB40B, ENSG00000261645, SYCE3, IFT57, RGS6, ANKRD37, AP1S2, ENSG00000229931, RSAD1, AGAP6,
IL1RN, FARS2-AS2, PDE2A, MRM3, PKN1, PRPF18, PSD2-AS1, ENSG00000225770, H2BC16P, ZSWIM7, VAT1, ODAD3, ENSG00000251131, ENSG00000270136, ADGRF1, KIF13B, CD46, GP6, ENSG00000237004, HAPLN1, CNTNAP5-DT, ADM2, DPY19L2P1, BANF1, PEX10,
SNORA57, ENSG00000264668, TACC3, TRIM13, LYPD3, PIK3CB, ENSG00000279775, CA2, ENSG00000213160, ASXL2, GLI2, AC051619.7, TMSB10, ENSG00000225960, NME1-NME2, PPIB, ITGB3BP, ERGIC2, ENSG00000262692, RAD50, ANKRD46, RBMXL1, LINC01409, KRT86, CDC5L,
ENSG00000230021, ENSG00000254760, SNORA52, VPS26A, MDGA1, LINC01743, TJAP1, TRMT9B, ENSG00000273596, LINC00454, ALCAM, NMBR, SMUG1, FENDRR, EHBP1L1, BACH2, Z97205.2, CARHSP1, SLC39A3, NR6A1, MCAM, NAP1L3, KRTAP4-11, GRIN1, IKBKG,
ZCWPW2, PRDM9, TMEM165, YAF2, EXOSC10, MYOM3, AC108681.1, TNFRSF11B, BX640514.1, FBF1, RN7SL769P, NEU1, RNASET2, TBX18, DENND2C, P4HA2, RGCC, ALDH3A2, SIRT2, CCDC125, AFF3, ALOXE3, AC103808.3, FBXO32, MCMBP,
LINC01206, PTPN4, AC007786.3, TNFSF12, INPP5B, UNC79, ENSG00000275908, LINC01554, ROPN1L, ENSG00000272146, STAG2, CRLS1, INMT-MINDY4, TRAJ3, PTCD2, ELOC, ENSG00000279340, TRAF3, ACSBG1, EHD2, ENSG00000232698, CFAP126, RBM25, EVA1A-AS, LINC00652,
LTA4H, CRELD2, ENSG00000172014, RCE1, IL23R, GNL3L, FOXF2-DT, TINAGL1, NFE2, DLST, LPP, ILF3-DT, LINC01985, CRYBG2, ENSG00000237138, ENSG00000267570, VESTAR, CFL1P1, TRAJ50, CFAP184, BDH1, TTC1, DZIP1L, ENSG00000277142, ENSG00000277828,
MEFV, ACOT2, AC008060.2, OR10B1P, ACTL6B, QTGAL, ENDOV, GPALPP1, TJP3, ACP4, IGLL3P, HIVEP1, AC092720.1, UPRT, PPP1R14B-AS1, ENSG00000165121, H2BC12, TMEM41B, GTPBP1, EIF1B, PTGR1, CRTC2, ENSG00000279694, IQCB1, PYCR1,
PMP22, MIR3681HG, CLASP2, CALD1, TMEM121B, BEX3, AP5M1, RRN3, ENSG00000279691, AL513523.3, COL9A1, NRDE2, ADAMTSL4, AL445645.1, MGAT4D, ETV2, SIX5, KRTAP19-1, SV2A, DNAJC5, AP005137.2, SEC63, BHLHE41, CDC40, LUC7L,
FAM135B, RPS5P5, ZFAND5, AC004233.2, TRPM8, ENSG00000281348, C18orf32, CMTM7, G6PD, AARD, DRD4, MAPK6-DT, MYCBPAP, CLBA1, PEX2, LNCTAM34A, TECPR2, AC008494.3, NAGPA, ENSG00000277056, ENSG00000204110, CDKN2C, AC211476.2, MAPKAPK3, MAGOHB,
LOC124903931, ENSG00000269107, SLC22A10, BACC1, LOC107984948, WDFY1, HP1BP3, ENSG00000228839, ALKBH5, CNOT6L, IQCJ, ENSG00000280744, RHBDF2, ANKRD36C, TIFA, DOCK2, HNRNPA0, TRIM45, CLNS1A, ZNF426-DT, PCF11, GPANK1, GATC, CCPG1, EIF4B,
FAM204A, CC2D1B, ARHGEF7, LOC730098, ANKHD1-DT, ENSG00000237775, SLF2, YIPF1, ABCC8, BAG4, SNRPC, CXCL1, ENSG00000255517, HAUS2, RBMS1, SLC45A2, ENSG00000266978, EHBP1, NHSL3, AC093904.1, STAT3, GOLGA8B, CISTR, ENSG00000260018, ENSG00000232065,
AFG3L2, SCNN1A, AC120498.9, BARX1, HDAC6, USP41P, ENSG00000226390, ENSG00000244300, ENSG00000238165, BUB1B, PNISR, FBXL12, VWA5B2, FNBP1, QRICH1, HEMK1, EDEM2, KRT10-AS1, RNU4-41P, RTBDN, ZNF418, MSANTD2, SLC25A29, EVL, ANKS1A,
PA2G4, UXT-AS1, LOC124904117, AGFG2, STT3A-AS1, AHSA1, NR2E3, PAQR4, RNVU1-19, CC2D1A, TUBB2A, VEZF1, NDST3, P4HA3-AS1, CDKN1C, LYRM1, MTDH, ZNF568, DLG2, BEND6, SEMA3E, FZD6, RAP1GDS1, MPV17L2, KLHL21,
CFAP251, ANKRD33BP1, ENSG00000213721, RBM3, ABL1, ZNF738, ENSG00000188365, UBE2E3, ELOVL6, TTC14-DT, EYA2, ENSG00000216364, NAA16, ENSG00000239607, AL049780.2, SDHAF4, OR9G3P, SLC19A2, ENSG00000260572, ADCY3, SYT6, PLEKHF2, TMEM45B, ENSG00000249085, TRIQK,
AC087379.2, TMEM106C, SPAG9, AC011479.3, LRRC59, FAM117B, PTPN9, SNX10, PPIL6, FILIP1L, LINC02643, GPR161, LIPG, C22orf15, RNU6-728P, RFX4, CLPTM1L, ENSG00000260742, ZNF32, TMTC2, ARAP3, CCDC97, FBXW11, ENSG00000237945, TUBB8P1,
RNF43, KDM4B, LOLI1, PPP4R3B, SNX12, AL158055.1, STT3B, CMC2, NDUFA3, RNU7-54P, ZFHX4, ENSG00000275945, ADGRF3, SLC46A1, NFATC1, RPL23AP82, MIR615, SELENOH, TIMELESS, SPIRE1, MAP4K1, EIF2AP1, ENSG00000260537, TMEM42, CNOT12,
YPEL1, ENSG00000266448, S100B, MRPL16, CPSF7, ENSG00000244682, CCT7, RGS10, CAMP, ATP5F1E, SOX1-OT, HTR3E, AL022724.2, TCTN2, ENSG00000240429, PNCK, FLT3, ENSG00000220871, ZNF488, LINC01271, NODAL, ENSG00000234658, MYDGF, SAR1A, RAB8A,
ENSG00000276089, DGAT2, DNAJC6, SLIT3, ACADM, FRYL, GEMIN2, AC132872.1, VASN, ATP10B, RXRG, NRXN1-DT, TNS3, FAM111A-DT, HLTF-AS1, FCHO1, INAFM2, LCA5, RFESD, PRH1-PRR4, CPVL, MLXIP, STK32B, ENSG00000250174, CORO1B,
PINK1, PI4K2B, HARS2, OLA1, AC022558.2, KHK, ENSG00000251516, TMEM167B-DT, CD99P1, ENSG00000230641, PRANCR, DEGS1, ENSG00000227508, MTND5P11, OC90, GAS1RR, STX4, RP1, MUC3A, PCDH8, NUCB1-AS1, AC073957.2, PSME3, ENSG00000239435, RNU6-951P,
WDR81, AC109479.3, PDIA3, APOLTP, ACP2, SERHL, PRXL2B, ENSG00000270748, DSN1, HR, AMER1, ZNF449, SLC30A2, DNAJB5-DT, MBNL1, ENSG00000223631, UBE2N, PHF13, RHOT2, IFFO2, SGCD, GTPBP6, ENSG00000235501, EXTL1, PRKD2,
BRD9, CSAD, ENSG00000255111, TTC12, ARL14EP, ENSG00000256347, H2BC8, AL121761.1, APBB3, ELOVL3, AC090692.1, GPR37, EEF1DP7, PCBP2, MICA, SVIP, RNF149, KIAA1671, ENSG00000266929, CNIH3, MRPS11, CREB5, AC093702.1, NCKAP1, TCEA2,
ENSG00000255342, ZSCAN2, NSMCE1-DT, MTRF1, AC069148.1, ZNF304, IFNGR1, DPH2, USP16, AC024610.2, PPP4R3B-DT, LRSAM1, SLC39A13, ENSG00000262772, KCMF1, MON1B, AL589843.1, LINC01535, SMIM12, AL157832.2, KCNK7, DDX24, SLC27A1, AL731571.1, HSD11B2,
ARHGAP45, TBC1D31, SMOX, MECP2, ENSG00000243016, LINC01547, SOX11, ENSG00000228027, AC009088.3, LMBRD1, WNT2B, MIR142HG, NCAPD2, HAX1, CHIT1, TLX1, KHSRP, CEP95, RIMKLA, SCOC, ENSG00000224856, TMOD3, ENSG00000260806, RING1, HMOX1,
ENSG00000269800, HOXB-AS3, SERPINA5, MIR4316, LINC01567, BNIP3L, SEC22C, AL031008.1, CXorf58, AP3S1, ZNF281, RN7SL172P, SCN8A, NPHP4, MEF2D, CDH15, EFCAB5, PURB, ATG9A, MIB1, LINC00347, AC016687.2, GPKOW, CCN1, LIME1,
NAP1L5, ZBTB8A, AL139412.1, HLCS, C1QL3, LRMDA, ENSG00000229666, GRK3-AS1, NISCH, LOC124906135, BPHL, SLC18B1, ST3GAL4, PRKCB, STIM2-AS1, SLC2A4, ENSG00000260908, LHFPL3, LOC124903619, PITX2, MAMLD1, CCNL2, WIPF2, ENSG00000231335, AKNAD1,
ELOVL5, TONSL, FBRS, COQ7, RNF14, CYP24A1, ACY3, GFM2, RAB2A, FZD4-DT, FOXP4-AS1, RCN3, IQCN, HCG15, C7orf57, ETHE1, RNU7-169P, E2F5, SRSF5, CHD9NB, CCNB2P1, USP53, SMS, IL17RC, WASHC2C,
ALG10B, COPZ1, DCAF1, SNRPA, CDC50B, SPARC, LINC02120, RBBP4P2, H2BC11, TXNDC5, ACTR10, NEAT1, RAB3IP-DT, ENSG00000277830, ZNF236, ZP3, ZSCAN1, LOC124900275, ZNF623, NADSYN1, ZFPL1, ENSG00000264538, ROBO3, PEX5, MIR4695,
RNVU1-27, HACD4, RPL6, ENSG00000282381, MIR6810, HSD11B1L, SCLT1, ENSG00000269469, AC129510.1, FAM3C, CERS2, ENSG00000231937, TGFBR2, ESRRA, ENSG00000239969, FAM184B, MTMR1, BSPRY, MEGF6, PRKAR1B-AS1, MT-CO3, SKIDA1, ATP2B1, ENSG00000235424, RGS20,
CDC27, PDIA4, LOC105371574, USP9X, HMMR, TRIM38, AC021016.3, TEAD3, TUBGCP3, TRPC4, SLC35F5, SLC35E2B, TOB1-AS1, PRDM2, EPC1, ARPIN-AP3S2, UTP6, MB, WNT7B, SMG8, SH3PXD2A, ENSG00000260714, EMG1-1, ENSG00000260000, MIEF2,
ASIC2, ENSG00000280277, TMEM67, H2BC3, ZNF775-AS1, KIAA0586, ZNF133, MIR6881, ENSG00000236244, LINC01639, ENSG00000217769, DDI1, ENSG00000140650, URI1, ENSG00000265453, MIR3661, ANKRD13D, ENSG00000249819, SLC9B2, TOMM40L, ENSG00000253111, CLINT1, RNF125, FBXL2, LOC101927450,
ENSG00000225259, DCP2, LRWD1, PHETA1, COXFA4L2, MIR924HG, PFAS, ANKRD16, SUPT6H, ENSG00000217078, ENSG00000251142, SLC35E4, GOLPH3L, FAM76B, AC026191.1, PARL, PAPOLA, LINC02709, BAG1, LMX1A, ENSG00000276397, SIPA1L2, TGIF1, KLC3, GPR160,
SCARNA16, LINC01250, LOC124900339, ZCCHC24, ENSG00000244286, TNNT2, UBA52, AC103952.1, TRABD, HERC5, LINC01264, CEP152, AC007601.2, ARSI, HCG27, EPC2, FAM174A, TSPAN16, ENSG00000232057, ERCC5, OLFML3, COPE, ENSG00000229989, CKB, EDA,
RNU6-171P, SPATC1L, DNAAF11, ERO1A, INCA1, PRR5, ENSG00000182621, RNU6-606P, MT-ND3, RN7SKP104, PLSCR4, PGBD2, BCL2L11, CCDC127, PYY2, ENSG00000255136, RNF26, MTR, FLNC, NRIP3, ZNF252P-AS1, LOC613206, DYNLT2B, KRTAP4-6, CTIF,
RNU6-250P, GADD45A, RPL5, MCM3, AC104984.2, LINC02739, BKGD, DYDC2, GPN1, SPOCD1, LINC00681, YJU2B, SARM1, ENSG00000279908, SNHG15, PIN1-DT, LIMS1, ENSG00000261759, LOC283299, GAS1, TNFAIP8, CZIB, FBN1-DT, MIR9-3HG, MIR6068,
AC005746.2, PEDS1, COA8, IKZF2, SMDT1, BICD2, UBE2A, CHST3, ENSG00000224331, ENSG00000270889, KRTAP5-AS1, CCNH, ENSG00000268869, AC021491.1, ICAM5, ENSG00000267519, SRRM5, DNAJB12, TOMM70, ENSG00000283057, SEC24D, HECW2, WDR55, PCOLCE2, AREL1,
RPS4X, FLACC1, TTC9, LINC00863, C20orf203, SOX5-AS1, LRCOL1, ENSG00000278102, BFSP2-AS1, AL357078.1, LINC03065, LSS, ABCA9, FGD4, MANEA, CHD9, MEF2C-AS1, SLC71A1, ARHGAP42, PDXDC2P, ENSG00000268133, TMEM255B, ADGRA2, UTS2B, SELENOM,
TRNAU1AP, C11orf58, SNORD32B, OASL2P, ENSG00000243514, MIR4703, LINC02950, AC006238.1, ARHGAP10, TSNAXIP1, TG, AP006219.1, MMP25, SEC24B-AS1, ERC1, SNRNP200, ENSG00000258570, DHRS4-AS1, NUDT8, PACC1, TJP1, COA6, ENSG00000257303, RBM4B, ENSG00000275733,
PRSS54, CMC4, ENSG00000250299, PM20D1, TSPAN10, CLP1, ICA1, SLC7A11, SOX1, LINC02236, ENSG00000267375, ENSG00000257830, ZNF528, ENSG00000231187, KIF20A, BAIAP2L1, RPS2P51, LINC01494, NNT, AP1AR, AL137796.1, SLC39A1, TMEM158, AC084398.2, FAM133A,
SYT3, NOTCH3, CYP3A54P, ENSG00000278948, ENSG00000235010, USH1G, ZNF121, PURG, ENSG00000283321, AP001972.4, DSG3, AC046143.2, RPPH1-3P, ENSG00000212978, IRX2, ENSG00000278860, RPS25, CNOT6, SUGT1P3, ENSG00000229723, B3GLCT, NBPF1, ENSG00000261868, RNF20, TUT7,
INF2, ZGRF1, ENSG00000237054, CECR2, AC135050.5, HNF1A-AS1, ENSG00000237130, SKAP2, SEPSECS, CDIPT, MMD, ENSG00000254127, APH1B, EXOG, ALDOA, LINC00689, AC009511.1, ENSG00000259827, ATP2B4, ADGRV1, C1orf21-DT, BBS2, KRT85, ETV6, RIOK1,
FKBP5, MARF1, DLX2-DT, MIR4733, METTL4, HAUS1, SLC12A2, RMP64, KCNJ2, FABP3, SEMA4A, LARS2, CNIH4, RTN4IP1, MAP4K3, AC015795.1, PIGX, LUC7L3, PLCE1-AS1, MORN1, SNORD43, AL049651.2, NIPA2, DLEU7-AS1, SOAT1,
RN7SL346P, CENPE, C1GALT1C1L, LOC105379342, TRAPPC2B, ANKZF1, ZNF700, Z98200.1, SPCS3, AC013437.1, GPR139, ENSG00000240006, EMX1, AL020997.2, ENSG00000223799, MUL1, ENSG00000179082, EIF2S2, ATP5MC2, MELTF, ZP1, B3GNTL1P1, CCDC24, NDOR1, AC133106.1,
GTF2H3, FIBP, SLC25A15, BPTF, MTCYBP9, MAP2K2, ATG10, SLC6A19, MYSM1, TF, ENSG00000236008, ARHGAP28, AFG3L1P, ZNF609, AL583722.2, BCL2L14, AL162231.2, WDR47, ZSCAN12, ENSG00000250349, AHCTF1, AL121748.1, RYR3, TYMP, GTF2A1-AS1,
RAP1GAP2, CD5L, SVIL-AS1, AC083880.1, SART3, FMN1, GDAP1, AC078802.1, PARP1, TSACC, TXNDC12, FAM120C, TAFAZZIN, ABI3BP, VTN, RALGAPB, TNFRSF10A-DT, LOC124902752, GRB14, ENSG00000176998, AC093458.1, ENSG00000266844, LLPH-DT, COQ4, RAET1E-AS1,
ARPIN, PPFIA3, LOC124900193, ENSG00000277782, PICK1, AL121987.1, STON2, AGBL3, CHIC2, LOC101927845, ENSG00000214195, EFHD1, AL354919.1, MAPKAPK5, BCL2L1, G0S2, MIR1915, SEMA3C, AC107294.1, CALM2, GID8, TBC1D25, GORAB-AS1, SPSB3, ENSG00000278621,
RWDD4, ENSG00000250634, MYH9, ECD, AP006287.2, ENSG00000219891, AGBL2, ENSG00000236603, LMO4, ENSG00000226440, B3GALT5-AS1, GINS1, SDAD1, SAXO5, ZSCAN18, MIR644A, ENSG00000277542, HAUS8, ENSG00000213279, WSB2, FOXP4, LOC100130018, PTBP3, TMEM185B, ENSG00000265690,
ENSG00000253567, PSMC3, CNST, SVOPL, MIR433, HLA-E, MIR1293, CDH24, FIRRM, ENSG00000249514, TECRL, RNPC3-DT, NDC80, NDUFB4P9, POPDC1, GOSR1, FRAT2, PXDN, VGLL3, CHID1, CETN3-AS1, KIF26B, MIR518C, ENSG00000248184, CEP126,
ZNF296, LNCATV, LRRC14, DHODH, BTC, IL6ST-DT, ENSG00000279840, ASL, CEP43, GCC1, ZSCAN16-AS1, NANOS3, RASSF1, MAML2, ENSG00000181135, DENND6A-DT, GLI4, CREBZF, MTHFR, AL135746.1, MED28P6, AC112907.3, TIRAP-AS1, FASTKD5, LINS1
